GO0005432 calcium:sodium antiporter activity
Mus musculus, miEAA, miRWalk GO mature

microRNAs (1):
- mmu-let-7b-5p
